Organism: Mus musculus
Source: miEAA, GO Annotations indirect mature

microRNAs (217):
mmu-let-7a-5p mmu-let-7b-5p mmu-let-7c-5p mmu-let-7d-5p mmu-let-7e-5p mmu-let-7f-5p mmu-let-7g-5p mmu-let-7i-5p mmu-miR-101a-3p mmu-miR-103-3p mmu-miR-105 mmu-miR-1191a mmu-miR-1192 mmu-miR-1195 mmu-miR-122-5p mmu-miR-124-3p mmu-miR-1251-5p mmu-miR-125b-2-3p mmu-miR-1264-3p mmu-miR-128-3p mmu-miR-129-5p mmu-miR-136-5p mmu-miR-140-5p mmu-miR-145a-5p mmu-miR-146a-3p
mmu-miR-146a-5p mmu-miR-146b-5p mmu-miR-148a-3p mmu-miR-148b-3p mmu-miR-149-5p mmu-miR-150-5p mmu-miR-152-3p mmu-miR-153-3p mmu-miR-155-5p mmu-miR-15a-5p mmu-miR-17-5p mmu-miR-181a-5p mmu-miR-182-5p mmu-miR-185-5p mmu-miR-188-5p mmu-miR-1896 mmu-miR-1897-5p mmu-miR-190a-5p mmu-miR-1927 mmu-miR-1933-3p mmu-miR-1942 mmu-miR-1943-5p mmu-miR-1960 mmu-miR-1961 mmu-miR-1964-5p
mmu-miR-1968-5p mmu-miR-1971 mmu-miR-1981-5p mmu-miR-199a-3p mmu-miR-19b-3p mmu-miR-204-5p mmu-miR-208a-5p mmu-miR-2136 mmu-miR-214-3p mmu-miR-218-5p mmu-miR-219a-5p mmu-miR-223-3p mmu-miR-23a-3p mmu-miR-23b-3p mmu-miR-24-3p mmu-miR-26a-5p mmu-miR-290a-5p mmu-miR-291a-3p mmu-miR-292a-5p mmu-miR-294-3p mmu-miR-295-3p mmu-miR-297a-5p mmu-miR-297b-3p mmu-miR-297b-5p mmu-miR-297c-3p
mmu-miR-297c-5p mmu-miR-298-5p mmu-miR-299a-3p mmu-miR-29b-1-5p mmu-miR-301b-3p mmu-miR-302a-3p mmu-miR-302b-3p mmu-miR-302d-3p mmu-miR-3057-5p mmu-miR-3064-5p mmu-miR-3065-5p mmu-miR-3071-5p mmu-miR-3085-3p mmu-miR-3087-3p mmu-miR-3088-3p mmu-miR-3089-5p mmu-miR-3095-5p mmu-miR-30a-5p mmu-miR-30b-5p mmu-miR-30c-5p mmu-miR-30d-5p mmu-miR-30e-5p mmu-miR-3102-5p mmu-miR-3110-5p mmu-miR-3113-5p
mmu-miR-324-3p mmu-miR-329-3p mmu-miR-340-5p mmu-miR-342-3p mmu-miR-342-5p mmu-miR-343 mmu-miR-344d-3p mmu-miR-344e-3p mmu-miR-344f-3p mmu-miR-3470a mmu-miR-3470b mmu-miR-3473a mmu-miR-3473c mmu-miR-3473d mmu-miR-34a-5p mmu-miR-34b-5p mmu-miR-34c-5p mmu-miR-3572-3p mmu-miR-362-3p mmu-miR-362-5p mmu-miR-363-5p mmu-miR-369-3p mmu-miR-374b-5p mmu-miR-374c-5p mmu-miR-381-3p
mmu-miR-384-3p mmu-miR-384-5p mmu-miR-3964 mmu-miR-410-3p mmu-miR-411-5p mmu-miR-425-5p mmu-miR-433-3p mmu-miR-450b-3p mmu-miR-450b-5p mmu-miR-465a-5p mmu-miR-465b-5p mmu-miR-465c-5p mmu-miR-466a-3p mmu-miR-466d-3p mmu-miR-466d-5p mmu-miR-466e-3p mmu-miR-466f mmu-miR-466f-3p mmu-miR-466f-5p mmu-miR-466h-5p mmu-miR-466i-3p mmu-miR-466i-5p mmu-miR-466j mmu-miR-466k mmu-miR-466l-3p
mmu-miR-466l-5p mmu-miR-466m-3p mmu-miR-466m-5p mmu-miR-466n-3p mmu-miR-466n-5p mmu-miR-466o-3p mmu-miR-466q mmu-miR-467b-3p mmu-miR-467c-3p mmu-miR-467d-3p mmu-miR-467e-3p mmu-miR-467e-5p mmu-miR-467f mmu-miR-467g mmu-miR-467h mmu-miR-495-3p mmu-miR-499-5p mmu-miR-501-5p mmu-miR-5101 mmu-miR-5104 mmu-miR-5107-5p mmu-miR-511-3p mmu-miR-5116 mmu-miR-5123 mmu-miR-5125
mmu-miR-5127 mmu-miR-539-3p mmu-miR-541-5p mmu-miR-542-3p mmu-miR-568 mmu-miR-590-3p mmu-miR-615-5p mmu-miR-665-3p mmu-miR-669a-5p mmu-miR-669b-5p mmu-miR-669c-3p mmu-miR-669d-5p mmu-miR-669f-3p mmu-miR-669f-5p mmu-miR-669l-5p mmu-miR-669m-3p mmu-miR-669m-5p mmu-miR-669p-5p mmu-miR-674-5p mmu-miR-675-3p mmu-miR-677-5p mmu-miR-684 mmu-miR-687 mmu-miR-692 mmu-miR-698-3p
mmu-miR-7013-3p mmu-miR-709 mmu-miR-7217-5p mmu-miR-741-3p mmu-miR-743a-3p mmu-miR-743b-3p mmu-miR-758-3p mmu-miR-760-5p mmu-miR-764-5p mmu-miR-770-3p mmu-miR-7a-5p mmu-miR-7b-5p mmu-miR-873a-5p mmu-miR-882 mmu-miR-883b-5p mmu-miR-9-5p mmu-miR-98-5p

microRNA set: calmodulin binding (GO:0005516)
